SPIB (Spi-B transcription factor)
Homo sapiens, ChEA3 tissue library, cervix

Content: genes co-expressed with the factor in samples of this tissue

Co-expressed genes (300):
RPL3P4, USP8, MTND4P30, CD28, TSSC2, AC016712.1, RP11-691N7.6, CTSS, AIF1, COMMD6, KCNJ2, CYBB, ZPR1, PTPRE, ZNF665, TYROBP, RASGRP4, ARHGDIB, SLC7A7, SLAMF8, ITGAX, FOLR2, RPL36A-HNRNPH2, LCP1, FERMT3,
CSF1R, NSRP1, CTB-63M22.1, RP11-706O15.8, IGSF6, EVI2A, RP11-7F17.1, AC069542.1, HLA-DMA, SCAPER, SELENOK, TMBIM4, CD58, GIMAP1, DGKB, ANKRD12, S100B, SPINK9, GNLY, GPR183, CD4, PRLHR, NEUROD2, COX17, RGS1,
HLA-DPA1, HCST, SLC9A4, LAMTOR3, GPR34, RP11-1348G14.1, TMEM176B, CD52, CD53, C1orf162, ZNF90, APOC1, PTPRC, FCGR3A, AC090498.1, LYZ, RP11-382D8.5, CDH17, NLRP3, GTF2IP11, PILRA, LCMT2, RPS6P20, PARVG, ARHGAP15,
HLA-DRB1, TMSB4XP4, RPL34, CTD-2521M24.4, BMPR1B, SLC13A5, CPVL, RP11-566K19.12, RP11-139K1.2, ADAM28, FCER1G, LAIR1, FCAR, ATAD3C, ACKR2, NFKBID, RP11-771F20.1, HCLS1, HLA-DPB1, TPRKB, GMFG, RHBG, FGL2, HAMP, RASGEF1B,
HLA-DMB, RP4-612B15.2, CYTIP, AK6, CD300E, RP11-346I3.2, C1orf54, MS4A6A, ST8SIA4, RPL31P11, MAFF, FCGR2B, PIK3R5, CWC25, CLEC7A, RGS18, ZNF302, IFI30, TNFRSF1B, IRF2, LPAR4, HCK, LY86, ATP5MG, RNASE6,
GLRX, NPC2, RP1-182O16.1, ATP5PF, LYN, MRPL57, AC017079.4, EVI2B, FCN1, C2orf81, ITK, CD86, SERPINB9, CYP1A2, PRAM1, PNPLA8, LY96, SPP1, SDCCAG8, IGFLR1, AC090602.2, JAML, CD1C, DNAAF6, SIGLEC15,
MTND1P23, HLA-DRA, RBX1, RPS23P1, MMP9, C9orf72, CLEC12A, SRRM1, ATG3, JMJD1C, SVOP, TMEM35B, TBXAS1, FPR3, ALOX5AP, B2M, CLEC4A, SHROOM4, AMZ2P1, PDCL3, LST1, SLC16A10, RPL21P107, CLEC4E, FYB1,
RUNX3, CD3D, LCP2, ANKRD44, GMFB, USP4, LRRC69, RPL35P2, KLHL6, KLRB1, CATSPERG, GPR65, MS4A7, ZNF490, IFNGR1, SINHCAFP3, NOL7, FCGRT, LILRB2, PLAUR, RP11-730A19.5, NCF2, CCNH, CARD16, LIMS1,
AC016708.2, APOBEC3D, RPL3P12, EREG, CTC-260F20.3, UQCR10, CLEC5A, RP11-745O10.4, ASAH1, RIT1, RGS2, AC016739.2, THEMIS2, XCL2, PIK3AP1, CKLF, ITGB2, RP11-864N7.2, GK, NR1I3, FPR1, DERL2, SAMSN1, RNF157, CD48,
C3orf62, FAM204A, RP11-244J10.1, CXCL5, FAM193A, HLA-DRB3, ZNF684, CKLF-CMTM1, WDR31, NACA4P, RP11-1046B16.1, RP11-405L18.4, AC091633.2, RPL35P4, Z97634.3, VPS29, CYP20A1, MYO15A, CXCL14, ENTPD1, CALCRL, RP11-1072C15.1, NEDD4L, CD69, SCYL3,
PKIB, CFP, SERPINA1, ZNF430, RPL26P31, SS18L2, MMP12, FCRL2, BCL2L15, SEM1, SYNE4, LPXN, REXO1L1P, SLA, GLB1L3, ZNG1E, GIMAP4, NDUFB2, C9orf85, NPFFR1, ING3, LMNTD1, USHBP1, ARHGAP25, DISP2,
ZEB2, CCR1, RNASEK-C17orf49, RALYL, CD84, IAH1, CPPED1, FCER1A, TET2, TLR2, RP11-693N9.2, ZNF713, FBXO36, PYHIN1, LSM3, PECAM1, ATP5F1E, AC104634.3, MTRNR2L3, LGALS2, AOAH, CSTA, CREM, AC019109.1, FGF23
